Organism: Homo sapiens
Source: Harmonizome dataset COMPARTMENTS Text-mining Protein Localization Evidence Scores
Set type: cellular component
Association: protein-cellular component associations from automated text-mining of biomedical literature
Measurement: association by text-mining

Genes (67):
- PYGB (glycogen phosphorylase B)
- PYGL (glycogen phosphorylase L)
- PYGM (glycogen phosphorylase, muscle associated)
- PPP1R3C (protein phosphatase 1 regulatory subunit 3C)
- GYG1 (glycogenin 1)
- PPP1R3A (protein phosphatase 1 regulatory subunit 3A)
- ARMC9 (armadillo repeat containing 9)
- EPM2A (EPM2A glucan phosphatase, laforin)
- GBE1 (1,4-alpha-glucan branching enzyme 1)
- GYS1 (glycogen synthase 1)
- GCG (glucagon)
- AFP (alpha fetoprotein)
- INS (insulin)
- PRAMEF20 (PRAME family member 20)
- GAA (alpha glucosidase)
- UGP2 (UDP-glucose pyrophosphorylase 2)
- PPP1R2 (protein phosphatase 1 regulatory inhibitor subunit 2)
- G6PC1 (glucose-6-phosphatase catalytic subunit 1)
- GYS2 (glycogen synthase 2)
- ALB (albumin)
- ACP3 (acid phosphatase 3)
- UGDH (UDP-glucose 6-dehydrogenase)
- NUDT5 (nudix hydrolase 5)
- ALPG (alkaline phosphatase, germ cell)
- ALPL (alkaline phosphatase, biomineralization associated)
- ALPP (alkaline phosphatase, placental)
- CRCP (CGRP receptor component)
- EWSR1 (EWS RNA binding protein 1)
- ENO3 (enolase 3)
- DUSP12 (dual specificity phosphatase 12)
- PIK3C2A (phosphatidylinositol-4-phosphate 3-kinase catalytic subunit type 2 alpha)
- MB (myoglobin)
- DUSP8 (dual specificity phosphatase 8)
- ENO2 (enolase 2)
- PFKM (phosphofructokinase, muscle)
- TP53BP2 (tumor protein p53 binding protein 2)
- GLYAT (glycine-N-acyltransferase)
- CD99 (CD99 molecule (Xg blood group))
- PPM1G (protein phosphatase, Mg2+/Mn2+ dependent 1G)
- AGL (amylo-alpha-1,6-glucosidase and 4-alpha-glucanotransferase)
- SIX4 (SIX homeobox 4)
- CSN1S1 (casein alpha s1)
- HIVEP3 (HIVEP zinc finger 3)
- MAN2C1 (mannosidase alpha class 2C member 1)
- GFAP (glial fibrillary acidic protein)
- HNF4A (hepatocyte nuclear factor 4 alpha)
- FLG (filaggrin)
- PAF1 (PAF1 component of Paf1/RNA polymerase II complex)
- FTL (ferritin light chain)
- FTH1 (ferritin heavy chain 1)
- NHLRC1 (NHL repeat containing E3 ubiquitin protein ligase 1)
- LAMP3 (lysosome associated membrane protein 3)
- MDH2 (malate dehydrogenase 2)
- KRT7 (keratin 7)
- CD34 (CD34 molecule)
- KRT18 (keratin 18)
- MGAM (maltase-glucoamylase)
- RACK1 (receptor for activated C kinase 1)
- GSK3B (glycogen synthase kinase 3 beta)
- ASL (argininosuccinate lyase)
- PGAM2 (phosphoglycerate mutase 2)
- CLEC2A (C-type lectin domain family 2 member A)
- GPI (glucose-6-phosphate isomerase)
- PDP1 (pyruvate dehydrogenase phosphatase catalytic subunit 1)
- PAX2 (paired box 2)
- BPGM (bisphosphoglycerate mutase)
- PGAM1 (phosphoglycerate mutase 1)

Gene set: glycogen granule
Cytoplasmic bead-like structures of animal cells, visible by electron microscope. Each granule is a functional unit with the biosynthesis and catabolism of glycogen being catalyzed by enzymes bound to the granule surface. (Gene Ontology, GO_0042587)
